Gene set: cyp26b1
Species: Homo sapiens
Database: Harmonizome dataset GeneRIF Biological Term Annotations
Description: cytochrome P450, family 26, subfamily B, polypeptide 1. This gene encodes a member of the cytochrome P450 superfamily. The cytochrome P450 proteins are monooxygenases which catalyze many reactions involved in drug metabolism and synthesis of cholesterol, steroids and other lipids. The encoded protein is localized to the endoplasmic reticulum, and functions as a critical regulator of all-trans retinoic acid levels by the specific inactivation of all-trans retinoic acid to hydroxylated forms. Mutations in this gene are associated with radiohumeral fusions and other skeletal and craniofacial anomalies, and increased levels of the encoded protein are associated with atherosclerotic lesions. Alternative splicing results in multiple transcript variants. [provided by RefSeq, Apr 2013] (NCBI Entrez Gene Database, 56603)
Set type: biological term
Association: gene-biological term associations from literature-supported statements describing functions of genes
Measurement: association by literature curation

Genes (5):
- KCNA4 (potassium voltage-gated channel subfamily A member 4)
- CYP26A1 (cytochrome P450 family 26 subfamily A member 1)
- NANOS1 (nanos C2HC-type zinc finger 1)
- CYP26B1 (cytochrome P450 family 26 subfamily B member 1)
- PPARG (peroxisome proliferator activated receptor gamma)
